# spondylocostal dysostosis 4

Organism: Mus musculus
Source: Alliance of Genome Resources disease annotations
Evidence codes: IEA electronic annotation; TAS traceable author statement

A spondylocostal dysostosis that has material basis in heterozygous or compound homozygous mutation in the HES7 gene on chromosome 17p13.1.

Associated genes (1):
- Hes7 (hes family bHLH transcription factor 7): implicated, TAS (Hes7<M1Btlr>) PMID:34142127 | implicated via orthology, IEA based on HES7 (Hsa)

Identifier: DOID:0112364
Synonyms: HES7-RELATED CONDITION; SCDO4; spondylocostal dysostosis 4, autosomal recessive
Parent terms: is a Spondylocostal Dysostosis, Autosomal Recessive
